# fatty-acyl-CoA synthase activity

Organism: Dictyostelium discoideum
Source: Gene Ontology annotations
Aspect: molecular function
Evidence codes: IBA biological aspect of ancestor

Catalysis of the reaction: acetyl-CoA + n malonyl-CoA + 2n NADH + 2n NADPH + 4n H+ = a long-chain acyl-CoA + n CoA + n CO2 + 2n NAD+ + 2n NADP+.

Genes annotated directly (2):
- DDB_G0276321 (AMP-dependent synthetase and ligase domain-containing protein): enables, IBA
- DDB_G0276337 (AMP-dependent synthetase and ligase domain-containing protein): enables, IBA

Identifier: GO:0004321
Synonyms: fatty acyl CoA synthase activity
Parent terms: is a acyltransferase activity, transferring groups other than amino-acyl groups
